epural
Danio rerio, ZFIN single-gene phenotypes, by affected structure or process

A free, modified neural spine of a preural or a ural vertebra that is placed between the last developed neural spine of a preural centrum and the dorsal axis (= anterior margin of first uroneural) of the caudal skeleton . An epural commonly supports one or more dorsal procurrent rays. An epural is an unpaired median perichondrally ossified bone.

Identifier: ZFA:0000660
Parent terms: is a neural spine; part of caudal fin skeleton
Aspect: zebrafish anatomy

Genes whose perturbation gives this phenotype (2):
- trpm7 (transient receptor potential cation channel, subfamily M, member 7): (composition) trpm7<j124e1/j124e1> ZDB-PUB-050413-15
- gdf5 (growth differentiation factor 5): (morphology) gdf5<uu3703/uu3703> (AB) ZDB-PUB-210710-11
